# NCI-H1703

Organism: Homo sapiens
Source: Harmonizome dataset Klijn et al., Nat. Biotechnol., 2015 Cell Line Gene Expression Profiles
Set type: cell line
Association: gene-cell line associations by differential expression of gene across cell lines
Measurement: gene expression by RNA-seq

High expression (850):
MAPK11, MAPK12, EID3, KIF1C, NSUN2, PLD2, PDGFC, TM2D2, PADI2, HAUS7, KIFAP3, DCUN1D4, TEAD4, CITED2, OCRL, BTNL9, NUP155, RPL13P5, TSTD3P, FOXJ2, USP5, CCNYL1, PDGFB, ERC1, MYO1C,
PTMS, ATN1, DSTNP2, GRIN3B, DDHD2, SLC12A7, NUTM2A-AS1, CNTNAP1, KIF4A, CAND2, HERC4, NCAPD2, NUDT13, LSM1, MIR4775, FOXM1, TMEM14B, LOC100507424, MAMSTR, MAP3K14-AS1, TRIO, MLF2, BRD9, TSPAN17, TTLL3,
ABHD8, MALT1, ZNF281, RECQL, TRIP13, ZFR, LOC728613, SEC22C, ZNF384, FAM199X, MTMR11, IQCE, TACC1, SCARNA12, NOP2, SGK1, TRIM7, TRAIP, PDE4A, HDAC10, TULP3, CCT5, GIT1, DBN1, GNRH2,
KCTD7, UBTF, CNTROB, CEP55, MTMR12, NDUFS6, MAP4, GAS2L1, LTV1, VTA1, CLPTM1L, INTS13, SLC25A43, EMG1, ICE1, CFAP70, NSD3, NR2F1, HMOX1, MAP3K15, OGA, VARS1, STK11, SHISA5, COL5A2,
RAPSN, LOC100505991, ELF4, TAF6, MAGOHB, MAP3K14, RABEPK, MYOM1, DLG4, FERRY3, HABP4, AOC2, TTC3P1, WBP11, PYROXD1, ADAM9, CPNE7, GNG13, TATDN2, OGG1, RTL8A, CCDC74A, CAPS2, PHC1, DLGAP3,
LY6G5B, TAF15, GPS2, DROSHA, SLFNL1, GNAT2, YY2, CENPA, BAG4, PSMG4, TMEM121, FTCD, WASHC2C, LOC100128979, ZBTB35, BAIAP2L1, TNFSF12, LOC100507546, DHX16, MYBBP1A, PITRM1-AS1, FIP1L1, STAT3, LDHB, PRH1-PRR4,
TARS1, UBP1, MRPL51, CCNB3, PRRT1, TSC22D1-AS1, ARL13A, IRF2BPL, PNPLA6, KIF4B, TMEM44, RRP12, FBXO44, DUSP18, SNX17, CCDC13, PFN1, WBP11P1, SEC14L1, FLJ41757, AGBL2, COPS7A, SHC1, ANKRD33B, TIMM8A,
PIPSL, WDR70, ZDHHC16, CDPF1, PLPPR3, PLEKHG2, NLGN3, ALOX12, USP46-DT, CDC42EP1, HMGN4, LAG3, PIAS3, HSP90AB1, MEIOB, TTLL9, LOC399815, DNAJC21, SLC29A1, HTATSF1, GLI1, GLIS2, SLC35F6, ENAH, SF3B4,
TENT4A, MAP3K20, ZNF467, SLC6A16, NME4, ATP2A1, BMPR1A, ARRDC3, RHNO1, RNASEH1, SPAG17, LAS1L, NUDCD3, ALMS1P1, IPO8, S1PR5, NT5C3B, PELP1, IFRD2, KIRREL2, APOBEC3D, SNX12, HEXIM1, FGFR1, CEP112,
ZNF271P, TMEM14C, RPP40, GABBR1, TNNT1, STX10, NUDCD2, ASH2L, FASTKD3, AHRR, SDHA, CDCA3, ZC3H7B, CENPI, C6orf163, HNRNPM, TMEM220, RNASEH1-DT, CTDP1, MYL12B, WNK1, MICA, DECR2, CROCCP3, GEMIN2P2,
ZMYND11, GUSBP1, EPN2, ZNF732, RASAL2, EFNA5, ZNF621, ZNF239, ZNF594, KREMEN2, YJEFN3, TARBP1, SLC43A2, PEMT, AP3B1, NCBP3, MIR1915HG, EXOC3, SPIRE1, MRPL36, STRN, RAD51AP1, MAP3K20-AS1, CPNE2, KATNA1,
PRPF8, SNHG20, CWC27, MARCHF2, PITRM1, SCARNA16, APC2, KRABD2, CAVIN1, FKBP5, CACNB1, ANGPTL4, GTF2H2C_2, ADAM32, TAF1B, EIF2B4, ACD, TRAK1, GTF2H2, NFKB2, OAZ3, HSD17B1, SOCS3, ARR3, SDHAP3,
DDAH2, PRIMPOL, NEDD4, ADGRG6, ETS1, XRCC6, DNM1L, EMC3-AS1, CRIP2, CENPO, PITPNC1, BEND3P3, BMS1, ASB16-AS1, SSC5D, DACT3, SMAD2, STRAP, HSPA4, FBXO27, RGS20, PFAS, LOC153684, ARNT, MCM5,
C5orf22, SHOX2, DYRK4, FECH, EXOC3-AS1, TMCC1-DT, ZNF354A, LOC100506314, MAPK9, PLBD1, ALDH3A2, FLYWCH2, CLSTN3, PLCXD1, RALBP1, WDR46, DCAF4L1, C5orf34, NCOR1, RPA1, TCP1, UPF2, ELP5, HSP90AB2P, BTRC,
MINK1, AIFM1, RNF215, KCMF1, CHST7, FLII, SELENOM, CEP43, SRRT, CORIN, MTCP1, YARS2, SAMD11, SEMA3A, LOC100287808, TMEM267, GAPDH, SENP3, LOC100129361, SAMD1, SLC38A10, CASTOR1, PAK1IP1, NEK11, PDHA1,
IL17RA, NRBP1, EMC6, FAM220A, DHX33, AKAP3, CFD, MSL1, LOC100289561, CAD, SMS, TEDC1, IL13RA1, GNAL, RAD1, TUBG1, CFAP418, LOC642846, CCDC77, TTC23L, CCNQ, DAG1, OTULIN, SLC66A3, TBP,
NLRP9, NME1-NME2, ATP8B5P, SLC66A2, GTPBP4, OSMR, AGAP6, ITSN2, SPAG5-AS1, METTL21A, SHLD2, RPS10, NFATC1, RAC1, PHB2, ADCY3, UTP18, GTF3C6, ZDHHC1, PRKAG2, AGAP5, PLPBP, NLN, PRX, APEH,
GNL1, TMEM14A, ARHGAP4, VCL, EGFL8, CCM2, SPAST, BAG3, ATXN7L3, DDX12P, ROCK1, CEP57L1, BRF2, RBP5, IL27RA, SLC22A1, TIGAR, TUBB3, TBKBP1, TP53I3, SDSL, MEIS3, LINC00174, ASB16, PITPNA-AS1,
AOC3, SNORD52, NDUFA9, ARMCX5, CCDC102A, ERLIN2, KIF3B, YBX3P1, BTBD9, POTEKP, DLGAP1-AS2, TPTE2P5, NKAP, CTDNEP1, TRRAP, ZNF300, TLE2, TRIP12, WASF1, FGD5-AS1, SS18, M6PR, PMS2, HLA-L, DDX11-AS1,
TPGS2, MCIDAS, KIF28P, CYP2D6, JPH3, WBP1L, CEP70, MXD3, GJC1, SSBP4, WWTR1, SMIM15, FEZ2, CCDC127, ADAMTSL5, TRIM37, SLF2, CTC1, ADIPOR2, TASOR2, AMER1, MIR3655, CFAP221, SNF8, TTC28-AS1,
KIAA1328, COTL1, DLGAP1-AS1, TNIP2, MRPL9, NEK3, TRIM46, SMAP1, KLRA1P, LILRB3, BCL3, GAREM2, NR2F6, RPS10-NUDT3, TGFBR2, RUVBL1, IFT22, CWF19L1, DNAJC7, PBDC1, MEGF11, HSP90AB3P, NEURL1, ANXA11, TRIM39-RPP21,
MRPL18, RPP21, RAF1, TJAP1, EIF4EBP1, DRC8, CBX7, DCP1B, MTO1, LHX4, SCLT1, NOC3L, VAMP1, TIMM21, KCTD15, CEP72, SNAPC2, LTBP4, PEX5, MPP2, PRELID1, EOLA2-DT, ODAD1, CPLANE1, LANCL2,
JMJD1C-AS1, LSMEM2, FKBP10, ATP6V1E2, TXNRD1, MED24, NOL10, HPS1, TDRKH, ACOT9, PSMD4, DIMT1, DELE1, RAB3IL1, APC, PCBP4, LOC401052, SSH1, NUP43, LHB, ZNF532, ERGIC2, SLC35A4, TAF9, ULK2,
PHF23, ADPRHL1, ECD, RAB11B-AS1, GPR19, CRLF3, LDB1, PRR4, EMD, NDUFAF7, QRICH2, SMIM13, PDCD6, TRMT2B, PARG, SLC25A14, ADGRL1, TBCD, BLTP2, ZC3H12B, HSD17B14, RAB11B, NFYB, LATS2, KLF16,
LOC100507520, AP3D1, RARG, PSMC5, SIRT1, ZDHHC8, NAGA, TNFRSF1A, PRR13, GOLPH3, RAB23, PDZD11, HIP1, ARF2P, MORN4, NME2, YBX3, RHBDL1, ATG10, LINC00471, NBPF10, SEMA6C, PABPC1L, CBARP, DRG2,
GLOD4, SKIDA1, ANKRD13B, KLF6, WNT5B, ZMIZ2, LOC100507373, HNRNPU, DIRAS1, CACNA1A, TBX1, RFFL, H2AJ, NLRC4, MC1R, HAUS1, UBXN2A, ATP11A, PWP1, FBXL14, LOC100132356, BRAT1, RARS2, RAD51L3-RFFL, CSNK1D,
L3MBTL2, LATS1, CACNA1G, RUFY2, DNAJC9-AS1, TMOD4, MIR4746, HNRNPH3, CRK, LOC100134368, MRM3, RRN3P3, TCOF1, WDR4, FAM3A, FAM151B, PABIR3, COA6, CXADR, LOC100652758, COPS6, PRPF3, CASC3, ARMCX6, MED21,
ETF1, SAPCD1, PMS2P1, C1RL, FYCO1, MYLK4, DNAAF5, R3HDM1, FBXO2, FLJ22184, GRK6, BRIX1, NADK2, INTS8, AHNAK2, HARS1, SNORA56, STEEP1, MIR2277, NAA10, PABIR2, MTRR, ERICH6, PLSCR3, TRPV1,
B4GALNT1, SLC29A4, CHRM4, IFI35, TRIM6, LOC284009, STX8, MPPE1, REP15, QRICH1, HACL1, OSCAR, PRRC2A, DNAJB12, TOP1MT, MED10, DLK2, PTCH2, ANO7, MON1A, SMYD4, STARD3, CFAP157, MIR4690, RBSN,
CEP162, HRH1, METAP1, POLDIP2, TMEM63B, COQ2, AP4M1, SNORA5C, DDX21, LAT2, LOC100506379, MICAL1, KLHL18, PPP1R9B, OLFM2, SIX5, C1RL-AS1, ENO1-AS1, C18orf54, CSNK2B, TMA7, SNORD58C, MRPS30, GPR62, MUM1,
LOC100506504, HECA, MAP3K12, REPS1, KANK2, GTF2H2C, CA11, LINC02210, TMX3, RBM34, HSF1, DLX4, THOC5, LRCH3, BCL9, C7orf25, DMPK, TAP2, FRMD6-AS1, RPF2, MTHFD1L, CHKB-DT, KIF7, HPF1, MRM1,
DBIL5P, NUCKS1, SLC26A4, KIAA0753, LOC100294145, PPRC1, MIR4685, KLF10, SRD5A1, PPP2R5D, HOXC6, TAP1, CRHR1, SLC25A39, MAD2L2, NONO, SLC9A6, CENPM, ZNF622, IKBKG, SPAG5, MIR632, SLC10A3, RIMKLB, MBD2,
SKA1, HSPB1, KNDC1, OIP5, NIPBL, ENO1, NTAN1, ORC3, TOB2, PPP2R5A, PRKAR2A, PDPR, SLC35E4, PLCB3, APH1A, CLUH, PTRHD1, OGFRL1, SGPL1, SNTA1, ZCCHC2, LOC644936, FKBP8, CERS2, ATG5,
FBXO17, QTRT1, PNISR, RBBP7, SMPD2, PRR19, ZNF442, TXNL4A, NUP88, CLCN2, RANGAP1, C1orf216, MAEA, RBFA, PRPS1, MAPK8IP2, NEK2, TTC33, C3orf62, TM4SF1, ARHGAP17, ADAMTSL4, FASTKD4, LSM12, KIF18B

Low expression (608):
IPO4, ABHD4, TIMM13, ALDH6A1, SPTY2D1, CHST14, TSG101, RRP8, SAT2, SLC2A1, GHDC, ARHGEF19, MISFA, GIPR, SLC2A1-DT, NAP1L4, SARAF, PUM3, ZNF41, LEPROTL1, GLRX, TAF10, PSPN, MRPL17, BTG1,
TENT5A, TXNIP, SAMD10, MT1F, RDH13, FAM167B, MXD1, LOC100505870, TOLLIP, FHAD1, CAPRIN1, GLMP, TMEM102, PDE6G, TALDO1, QDPR, ZSWIM3, THEM4, KIF13B, IFT46, MOB2, WDFY1, ZNF561-AS1, PLEKHA7, DNAH3,
API5, EIF2AK3, METTL15, FRMD4B, APIP, WEE1, RPS6KL1, ETV7, SIGIRR, PSMA1, TESK2, TIMM10B, TMEM62, CDK18, SNX5, GMPR, ADHFE1, C11orf58, AIFM2, TSPAN31, DYNLT4, MGC16275, ACADS, ZNF114, USP47,
FKBP7, BET1L, SETD6, ARFIP2, LIN7C, PIM2, YPEL3, S100A13, ZNF586, RPS13, FHIP1B, IRF7, KDM4C, GRAMD2B, ACTR3C, OCIAD2, ANK3, TMEM216, ST7, TRAF3IP2, STOML1, PRDX2, NPR2, IMMP1L, INSIG2,
RNF114, SCAF4, MAST4, TBXAS1, RRM1, LRRC8D, BZW2, TSC22D3, COMMD9, CBR3-AS1, ST7-AS2, CHCHD10, IQCN, STON2, CTR9, SAMD12, LPIN3, QNG1, SMARCA2, ASAH1, CBR3, HOXB7, RNF207, SH2D4A, PDHX,
TRAF6, AP3S2, FAM107B, RIN3, LOC100508408, NMB, ARAP3, ST7-AS1, KLHL3, FBXO3, S100A11, IGF1R, TRIB1, JAG1, FXYD5, PLD6, CEACAM1, PPP2R2A, TMEM179B, OSER1, HERC3, COPB1, IGSF8, ZBED5, XKR8,
ATP6V1A, DCTN6, RNF141, STAT4, NAT1, EIF3M, GMCL1, DPP7, PRICKLE2, LURAP1L, GORASP2, TRIM38, ST7-OT3, LRRC61, EXT2, LOC730081, LIPT2, SNHG28, H4C3, TRPC4AP, CCDC73, SLC20A1, GTF2H1, DNAJC12, ARHGAP24,
CTSZ, VEPH1, CAT, EIF4G2, CD302, MGARP, CBLB, SETD9, PSPC1, TAPT1, BACH1, RPL27A, H2BC15, SLC35A3, PTPRE, MMP19, KCNJ5-AS1, NCR3LG1, S100A1, AFTPH, DEAF1, CHID1, MPZL3, SERPINB1, LGR4,
ZFAS1, TPP1, WDR24, RAB26, PDK1, ALG1L2, DHRS2, ADIRF-AS1, KCNJ13, CSTF1, MACO1, LINC00310, DCTN3, PSMD13, PLCH1, THEM6, PLCB2, SMPD1, INAFM2, CHCHD7, PRG4, PGAP2, TCN2, TJP2, SH2D2A,
PPTC7, LY75-CD302, SPAG8, ANKRD53, AQP3, FERMT1, SLC35A5, TBC1D19, SLC9A8, DBT, SELENOK, ARL14EP, ANKRA2, MPP1, EFNB2, ZNF195, RGS3, MGST1, ACTMAP, EFEMP2, STAT2, MAML3, BDH1, H19, NUDT4,
MSRB2, FMN1, MFSD2A, CDC42EP3, PIK3C2A, FABP6, TUBB1, RARRES1, TGFB1I1, HERPUD1, ENTPD4, SAP30, STAP2, PDE4D, XPO7, CD44, MTMR9LP, LRP8, IRAG1, FCGRT, ABCA5, SPTBN2, GPX1, NUP98, ARHGEF37,
KLLN, STC2, FAM120C, UCHL5, HIPK2, PHLDA3, RPLP2, LOC100506499, SAMD9, ME1, ETS2, TRANK1, ZHX2, TENT5B, ZDHHC13, NEDD9, ABHD10, MTUS1, LOC728323, PTPRB, RTKN2, TBC1D15, IL17RE, LDHC, GOLGA2P5,
SDHC, PC, MEGF9, BTBD10, ACTR1B, SLC12A8, MORC2-AS1, TSPAN7, TUBA4A, KLC4, LDHAL6A, MAML2, ATP6V1B2, LINC01003, YIPF2, CLCN4, FAM86B3P, H2AC6, CCNG2, AOPEP, HSD17B12, COPA, MGLL, ASS1, SYTL1,
UBXN4, CPT2, CARF, LTBR, P4HTM, ARHGAP42, NANOS1, VAPB, LRRC34, ST3GAL5, GBP2, ELP4, TOLLIP-DT, B3GALT6, TMEM39A, VAMP5, SLC7A8, MIR4263, CCDC25, ABCC11, TNFRSF10C, COPZ2, RN7SK, MIR210HG, EIF3F,
ZNG1B, MIR4700, SNX13, SPOCD1, IGFBP6, JMJD8, SNORA71E, ARPIN-AP3S2, PTPN1, ERLEC1, GLIS3, PDXK, GRHL3, LDHA, F3, ETV3L, GOLGB1, SIDT1, B3GNT5, ITGB8, CCDC175, SLC13A3, PIGP, PPIL3, EMILIN3,
DLST, PLEKHA6, ACOX2, CYP2S1, ENO2, RNF10, NNT-AS1, ZNF425, LGALS3, NFE2, SYVN1, LINC00673, GK, ZNF812P, SLC39A8, ERP44, PDIK1L, TMEM182, MEST, ACSS2, TNKS, ITFG1, TNFRSF19, CCDC28B, HPDL,
ETAA1, ZNF774, PRAG1, NORAD, SVIP, KANK1, WDR83OS, KIAA1217, SLC16A3, SLC37A4, MICAL2, SPATA6L, MOB3B, BDH2, FRAS1, APOBR, TRIM44, AMPD3, GCOM1, MAP3K1, LNPK, SMARCA4, SCRN3, RHOB, PLAG1,
ATPAF1, ZNF79, TCP11L2, NNT, PTGS1, GSK3B, DNAJC24, CREG1, CA12, DUSP4, CREB3L2, CEMIP, EGF, TRPV4, FGF11, F11R, MIR4639, SLC25A25, TMED5, RNF43, NUDT18, TMEM59, NDUFA5, CDNF, MAOA,
VDR, ITGAX, MTLN, EPS8, AASS, KIF18A, MCPH1, EAPP, NAT10, FAR1, UBL3, CES2, YTHDF1, BBX, GFOD1, LOC100130856, FHIP1A, UNC119B, NDUFA7, PLXNA2, LOC100510710, MLYCD, EPS8L1, CHST6, ATF6,
ERGIC3, TMBIM6, TSPAN13, SRSF6, JAK3, TBL1XR1, LRRC56, WDR25, PLEKHB1, AKAP19, C21orf91-OT1, SPATA13, HK2, ABITRAM, OSER1-DT, EYA3, DNAJB9, TFAP4, TTI2, CAPN12, PDK3, CADPS2, SUSD1, NYNRIN, ZNF22-AS1,
CARD6, TTC5, BST2, SLC43A3, NDRG4, CHMP2B, FAM13A-AS1, RAB21, CHMP7, PTPRU, STIM1, CCDC15, SOX9, SNORA31, FANCF, SEMA4A, PLAA, GALM, GRIN1, CXorf38, PAG1, ANXA3, TMEM106A, SLC33A2, KLHL21,
ILK, MPHOSPH10, LRIG3, MRPL30, POLR3B, PLPP6, RNF144B, CDCP1, TOP1, VAMP8, ZMYND12, DYRK2, NOS1AP, SELENOF, GFPT1, CTSC, NAPA, H2BC6, LRATD2, DOCK4, UBE2W, FDFT1, BIN3, GRAMD2A, COMMD3,
HDDC3, RINL, RAE1, TIGD2, KLHDC9, ADNP, CPED1, PLB1, ZNF821, INO80B-WBP1, CTH, SURF1, SLC16A14, CD55, SNX29, ABCB6, PLPP3, HSD17B8, TTC17, RAB42, ANKRD13A, DGUOK, FBXL5, ZNF277, GPT2,
CLN8, GCC2, GCNT1, TMEM38B, WDR83, MANBA, OTUD1, PPM1K, ASB8, ZNF398, LOXL3, CD81, FUNDC2, DENND2D, CYBA, PHRF1, RHCE, LOC100506071, DAAM1, C1orf226, AGAP11, RAG1, ALDH3B2, ITGA7, RCN1,
TRAFD1, ELF1, SYT12, TMEM167B, OSBPL7, LGALS3BP, DNAH11, KLHL28
